Organism: Arabidopsis thaliana
Source: Gene Ontology annotations
Aspect: molecular function
Evidence codes: IBA biological aspect of ancestor; IEA electronic annotation; ISS sequence or structural similarity

Genes annotated directly (4):
- AT4G24440 (transcription initiation factor IIA gamma chain / TFIIA-gamma (TFIIA-S)): enables, IBA
- EER4 (Transcription initiation factor TFIID subunit A): enables, IBA
- TAF12 (TBP-associated factor 12): enables, IBA
- TBP2 (TATA binding protein 2): enables, ISS PMID:10634912

Genes annotated directly: enables, IEA (6):
AT1G30455 AT2G45100 AT3G09360 AT3G57370 MEE65 RGD3

Genes annotated directly: enables, IEA; IBA (7):
- AT3G10330 (Cyclin-like family protein)
- AT4G10680 (transcription factor IIB (TFIIB) family protein)
- HAF01 (HAC13 protein (HAC13))
- HAF2 (histone acetyltransferase of the TAFII250 family 2)
- PBRP (plant-specific TFIIB-related protein)
- pBRP2 (Cyclin-like family protein)
- TFIIB (transcription factor IIB)

GO term: TBP-class protein binding
Binding to a member of the class of TATA-binding proteins (TBP), including any of the TBP-related factors (TRFs).
Identifier: GO:0017025
Parent terms: is a general transcription initiation factor binding
